macula saccule
Danio rerio, Alliance of Genome Resources curated wild-type expression

Portion of tissue that is a patch of thickened, pseudostratified epithelium in the inner ear, consisting of regular arrays of sensory hair cells interspersed with supporting cells. The macula saccule senses linear acceleration and gravity.  In juveniles the macula saccule is oriented vertically in a plane running along the anterioposterior body axis.  It covers the medial wall of the saccule along most of its length.

Identifier: ZFA:0007000
Synonyms: saccular macula
Parent terms: is a macula; part of saccule
Aspect: zebrafish anatomy

Genes expressed here (12):
- agr2 (anterior gradient 2): (Hatching:Long-pec, RNA in situ) PMID:24768923; (Pharyngula:Prim-15, RNA in situ) PMID:24768923; 1 more
- atoh1a (atonal bHLH transcription factor 1a): (Hatching:Long-pec, RNA in situ) PMID:24768923; (Hatching:Long-pec, RNA in situ) PMID:21084119; 2 more
- dre-mir-183 (microRNA 183): (Hatching:Long-pec, RNA in situ) PMID:19416898
- gfi1aa (growth factor independent 1A transcription repressor a): (Pharyngula:Prim-5, RNA in situ) PMID:32814237; (Larval:Protruding-mouth, RNA in situ) PMID:32814237; 3 more
- gfi1ab (growth factor independent 1A transcription repressor b): (Pharyngula:Prim-5, RNA in situ) PMID:32814237; (Pharyngula:Prim-25, RNA in situ) PMID:32814237; 3 more
- myo7aa (myosin VIIAa): (Larval:Day 4, RNA in situ) PMID:21177342
- ntrk2b (neurotrophic tyrosine kinase, receptor, type 2b): (Adult, immunohistochemistry) PMID:32806650
- sox10 (SRY-box transcription factor 10): (Pharyngula:Prim-15, RNA in situ) PMID:24768923; (Hatching:Long-pec, RNA in situ) PMID:24768923
- sox2 (SRY-box transcription factor 2): (Pharyngula:Prim-5, RNA in situ) PMID:25473832; (Segmentation:10-13 somites, RNA in situ) PMID:20025865; 3 more
- tecta (tectorin alpha): (Larval:Day 5, RNA in situ) PMID:25758224; (Pharyngula:Prim-5, RNA in situ) PMID:25473832; 3 more
- tectb (tectorin beta): (Larval:Protruding-mouth, RNA in situ) PMID:35753015
- trpv4 (transient receptor potential cation channel, subfamily V, member 4): (Adult, immunohistochemistry) PMID:21678526
